Transcription factor: ALX4 (ALX homeobox 4)
Species: Homo sapiens
Database: ChEA3 tissue library, osteoblast
Content: genes co-expressed with the factor in samples of this tissue

Co-expressed genes (300):
AC004938.5, RP11-602M11.4, MTND5P7, PAGE3, RP11-817O13.1, TRAV26-2, RP11-677O4.4, CSNK1A1P3, SETP1, RAD23BP2, MT1HL1, RP11-317F20.2, HMGN2P30, CYCSP25, RP11-90K18.1, MEX3B, NHP2P2, RP11-956J14.2, ZIC5, UQCRFS1P2, MRPS33P2, ZIC2, RP11-654E17.2, TAFA1, SLC7A2,
AMTN, RP11-666F17.2, RP11-465I4.3, RP11-1198D22.1, SPZ1, RP11-420K14.1, RP11-51L5.7, RPS7P9, CEP57L1P1, PCNPP4, VWF, EDAR, RP1-13D10.2, BTF3L4P3, HMGB3P15, RPL15P21, RP11-726G23.2, SNRPGP1, RP1-90J4.3, SUB1P1, SLCO2A1, RBP1, CENPVL3, ZIC3, DSTNP5,
RPL31P33, LPAR5, FAM220BP, RP5-878I13.2, MTND2P30, ST6GALNAC5, CNN2P12, RP11-248J23.7, RP1-62D2.4, AC006445.7, VDAC3P1, VHLL, SSC4D, FOXL2, GDF10, CYP3A52P, RP4-800M22.1, RP11-742D12.1, RP11-729L2.2, RPS23P9, C3orf36, LRRC4C, AC104308.2, FOXL2NB, CRYAA,
RPS4XP12, ZFAND6P1, SEMA3D, SLC25A5P8, HMGB1P30, SYT15, RP11-119H12.5, RPL23AP14, TUBA3GP, PFN1P9, RP11-193E15.4, ZFPM2, RPL7P18, NKX6-1, RP11-263F14.3, CARMIL3, RP4-738P11.4, RP11-510M2.4, FGL1, GOLGA8O, SLC25A15P5, RPS20P32, CH507-42P11.1, CTB-162E12.1, CTD-2547E10.5,
RP11-129H15.1, TMCC1P1, RP11-385J1.3, RPL39P18, SEPHS1P4, OGN, P2RX2, RP11-179A10.2, STX11, RP11-778J16.2, MTND4P14, RP11-10G15.4, UBE2V2P4, RTN3P1, AP000797.2, GGTLC5P, RPL7P27, NKAIN3, HADHAP1, RP11-403P14.1, AKR1B1P6, SHISA2, RP4-566D2.1, LRP4, RP13-228J13.6,
AIG1P1, RP11-165N19.2, EPHA6, HMGN1P36, RP11-603B24.1, RP11-77P16.1, RPS6P2, RP11-465K4.4, ABC7-42404400C24.1, DPPA3, CRNN, ERG, RP11-849F2.10, RP11-466F5.9, RP11-113A11.3, AC006987.5, GLI1, AL445183.1, NECAB2, GNAT2, EIF4E2P2, CHRM1, RP11-351I24.3, AC079809.2, ZNF729,
PPIAP3, ST6GAL1, CHCHD2P3, CTD-2583A14.9, SIPA1L2, DUTP3, RP11-444J21.2, MTATP6P11, SMIM10L2B, RP11-229P13.27, NPM1P48, KBTBD8, SQLE, MSX2, SULT1C3, ZEB2P1, RP11-793K1.1, RP11-182I10.1, RP11-551L14.7, GPR45, ITLN2, LTC4S, BEGAIN, RP11-60E8.2, SOX11,
ZNF488, ITM2A, IFITM8P, IGSF3, NFYAP1, NCAM2, RP11-323A7.1, HNRNPA1P33, PIP5K1P1, KCNQ5, AC019206.1, PSMC1P11, ASS1P12, FNTAP2, NBPF17P, RP11-696L21.2, TRAV30, RP11-79D8.2, CTA-444M12.3, GDI2P1, SALL3, IGKV1OR1-1, HMGCS1, PKP1, AC003002.6,
RP11-490D19.8, RP11-14C10.2, ZNF821, TSSK1A, RP11-511I11.1, PLVAP, KBTBD11, AC016629.7, LLNLF-173C4.2, TUBB4BP7, NIPA2P1, SPINT2, RP11-500M8.6, OR4A49P, TET3, FSCN1, AC243734.1, GEMIN8P4, RPS12P18, RPSAP26, SMIM22, CTD-2525I3.8, RP11-434C1.6, RP11-554D14.2, PPP1R26,
FSTL3, CCT8L2, RP11-810O3.2, FGF21, NRL, AP1S3, SNRPCP13, TUBB2A, ZBTB45P1, RP11-178C3.8, TGIF2, BEND3P3, PSAT1P4, POLR1A, MTATP6P15, PKDCC, RP11-166B14.1, TLK2P1, LDHC, HMGB1P31, AC012354.8, LZTS1, PABPC1P3, RP11-803B1.2, ANXA8L1,
RP11-241M13.2, RP11-115D7.3, RP11-439A17.5, ADGRA3, HMGCR, RP11-690C23.4, PIK3C2B, MTND4P23, FABP3, LMX1B, AC092106.2, RP11-169L17.5, HIC2, RRP1B, RP11-468E2.6, RBP3, LLNLR-304A6.2, RP11-989E6.13, AC068831.11, NXPH2, HMGN1P15, RPS12P21, SLC38A1, CNTN3, PRSS35,
RGS8, DPRXP6, RP11-62J1.3, HIGD1AP17, RP11-188I24.1, YWHABP2, DHCR7, HDGFL1, GPC1, GAPDHP62, SUFU, MVK, AC006116.14, RP3-412A9.15, KRT18P23, GOLGA8H, DPRXP1, RP4-673D20.6, C17orf100, ZNF764, DTX4, AC011742.5, GAP43, HAND1, AC111155.1
